Gene list: hepatoblast differentiation (GO:0061017)
Species: Danio rerio
Database: FishEnrichr library GO Biological Process GeneRIF Predicted zscore
Set type: genes predicted for the term from their co-expression with genes already linked to it

Genes (68):
dio1 aqp8a.1 tfr2 shbg agt dio2 f10 kcng4b cav1 apoa4b.1 sdc2 fgf19 aldh1l1 igf2b il6st hamp cdh5 dlc pgrmc1 sod1 lrp5 igf1 tm4sf5 itgb1a plxnb2a.1
pmelb rbp4 onecutl slco1d1 hsd17b4 kdrl igfbp1a sox18 rbp3 cdo1 tfa spns2 apoba kdr angptl3 cldn15lb robo2 rhoua fn1b aldh7a1 gas6 leg1.2 gcgra pgk1 foxa2
esr2b cat eepd1 gamt myo1b il4r.1 elovl2 heg1 ihha igfbp2a slc16a7 myo1cb eng flt1 gpx4a met notch1b bmp2a
